# MYNN (myoneurin)

Organism: Homo sapiens
Source: ChEA3 tissue library, colon
Content: genes co-expressed with the factor in samples of this tissue

Co-expressed genes (300):
C8orf44-SGK3 METTL14 C1orf74 XRCC4 COMMD10 EEF1AKMT1 CWC22 PIBF1 ZNF547 TCAIM SDAD1 LRRC40 IMMP1L PLRG1 ELP4 UTP23 DTD2 MFSD8 SPRTN HNRNPA1P60 RBM34 ORC3 AC007906.1 IFT80 LIN7C
CDK8 NACA2 SLC25A15 FERRY3 BLZF1 KPNA1 SOCS4 DCUN1D1 METTL15 ANAPC10 HMG20A C10orf95 NDC1 IFT74 RP11-315D16.2 MAGOHB VTA1 RP11-762I7.5 DNAJC19 ECD EEF1E1 CDKAL1 ATF1 MRFAP1L1 HIKESHI
PFDN4 RP11-449H3.3 YAE1 POLR1C MIX23 ZSCAN16 LYPLAL1 GTF2E1 FRG1 PRPF40A OGFOD1 POLR2K PDCL3 TBC1D31 POMK H4C5 METTL5 ANKRD49 SAAL1 IPO11 TIMM8A GMCL1 DYNLT2 RAD51B SDHAF4
CCNT2 PBDC1 SS18L2 ATP7A TENT2 LZTFL1 RLIG1 POLE2 GCFC2 DUS4L RPA3 ZNG1F RP11-33A14.3 OSGEPL1 RMI1 TMEM60 GNPAT TTC33 PSMD10 HAUS2 NOL11 SPTLC1 SBDSP1 NIF3L1 ARL6IP6
MRPS30 C1orf52 OARD1 CCNE2 SARNP RIT1 RP1-34B20.21 TSLIG1 PDCD10 EXOSC3 SSBP1 C8orf76 TIGD2 WDR70 XRCC6P2 HDAC2 PRMT3 POLR2D KRT18P42 PCNP FAM24B TTC17 C1orf50 SVIP MED7
ERCC8 SLC25A38P1 HSPA9 TBPL1 PIK3R4 RBIS MRPS10 PSTK ZSCAN25 RIOK2 TRMT11 CKS1B CCDC7 DDX20 PIGF FGFR1OP2 SDHAF3 E2F6 ACP1 RPL12P21 ARID4B TAF2 NDUFV2 ZNF45 MRPL46
NR2C1 GDF9 LSM6 DUSP12 SDHCP2 DCPS H4C15 STX8 MAGOH MTRR SRPRB STX17 MRPL36 ZNHIT6 CAMTA1 KB-1562D12.3 NAA16 RPL7AP25 MRPL40 TRIM32 CTC-487M23.8 JSRP1 ALG6 PRKAR1AP1 ZW10
DAMA-236L13.20 PMF1-BGLAP NUDT2 RPS26P52 ZNF346 PTER MAT2B ZNF226 MRPL39 LLPH RP11-244H3.4 ST7L CHAC2 THUMPD2 NPM1P51 RP11-1134I14.2 SENP1 TPM3 RP3-334F4.2 FLAD1 INTS4 RP11-474G23.1 RPL7AP4 EMC4 TUBGCP5
TMLHE CDADC1 GTPBP8 AC055733.1 NAP1L4P3 CHCHD3 TATDN1 MRPL1 TMEM187 POP4 ATPSCKMT H4C8 CHCHD2P11 ZNF725P ATP5PF VRK2 STAM2 POLR2I HAUS3 KCTD9P2 HACL1 GLRXP3 RWDD2B RPP30 HEMK2
SAP30 PTPDC1 MRPL57 PRSS3P5 ISCA1 VDAC1P1 RPL30P5 RP11-441A11.1 RP11-429H5.1 EI24P1 CAAP1 TMX1 SLC25A6P1 GPN3 SPIDR RSBN1L GK2 NDUFAF4 CCDC18 RP11-554D15.2 OTUB1 HMGB1P27 HNRNPA1P42 RP11-643N23.2 RPL17P49
GLRX2 PEX14 TXNP3 COXFA4P2 MCTS1 RPS8P6 C14orf119 RARRES2P7 RP11-158O16.1 RP11-280O24.3 PHOSPHO2 TMEM258 RP11-485C11.1 BCAS2P3 CDK5P1 KCTD9P5 ETFRF1 PTS C1D TRMO RP11-64C12.9 CTD-2651C21.3 RPL30P3 AC104843.4 RPLP0P11
PGAM1P2 GS1-590J6.2 METTL13 HMGB1P42 ZUP1 RP11-359H18.2 ABHD13 HNRNPCL2 RPS15AP3 SUPT3H RP11-304F15.5 GATB TRIP4 IMMTP1 RPL36P18 SCFD2 IGKV2D-38 SEPHS1P7 CNN3P1 RPS26 RPSAP40 SEPHS1P4 CYP3A7-CYP3A51P MPV17 VTA1P2
